Organism: Homo sapiens
Source: DSigDB
Evidence: ChEMBL activity

Targets (2):
- TP53 (tumor protein p53): Potency 10000.0 nM
- HBB (hemoglobin subunit beta): Potency 1258.9 nM

Compound: Nebularine
